Organism: Homo sapiens
Source: GenCC gene-disease validity submissions

Genes (3):
- FGF23 (fibroblast growth factor 23): supportive (autosomal recessive, Orphanet) PMID:15590700 PMID:19188744
- GALNT3 (polypeptide N-acetylgalactosaminyltransferase 3): strong (autosomal recessive, Genomics England PanelApp) PMID:15133511; supportive (autosomal recessive, Orphanet) PMID:15133511 PMID:21347749
- KL (klotho): supportive (autosomal recessive, Orphanet) PMID:17710231 PMID:22142751

Disease: tumoral calcinosis, hyperphosphatemic, familial, 1
Identifier: MONDO:0008897
